Compound: MRK-409
Species: Homo sapiens
Database: Probes & Drugs

Targets (6):
- GABRA1 (gamma-aminobutyric acid type A receptor subunit alpha1): cellular pActivity 9.66
- GABRA2 (gamma-aminobutyric acid type A receptor subunit alpha2): modulator
- GABRA3 (gamma-aminobutyric acid type A receptor subunit alpha3): cellular pActivity 9.68
- GABRA5 (gamma-aminobutyric acid type A receptor subunit alpha5): cellular pActivity 9.64
- GABRB3 (gamma-aminobutyric acid type A receptor subunit beta3): cellular pActivity 9.64
- GABRG2 (gamma-aminobutyric acid type A receptor subunit gamma2): cellular pActivity 9.64
